autosomal dominant isolated ectopia lentis 1
Caenorhabditis elegans, Alliance of Genome Resources disease annotations

An isolated ectopia lentis that has material basis in heterozygous mutation in the FBN1 gene on chromosome 15q21.

Identifier: DOID:0111150
Synonyms: autosomal dominant isolated ectopia lentis; ECTOL1
Parent terms: is a autosomal dominant disease; is a isolated ectopia lentis
Evidence codes: IEA electronic annotation

Associated genes (1):
- mua-3 (Transmembrane cell adhesion receptor mua-3): implicated via orthology, IEA based on FBN1 (Hsa)
